Transcription factor: ZIC4 (Zic family zinc finger 4)
Species: Homo sapiens
Database: ChEA3 tissue library, urinary
Content: genes co-expressed with the factor in samples of this tissue

Co-expressed genes (300):
OR2H1, REXO1L1P, OR10C1, WDR87, PABPC1P13, SCN10A, RP11-432M8.5, PPP1R26P3, OR4A21P, AC079355.1, OR4A3P, ABCC12, ANKRD66, OR51F3P, DDX11L1, RP11-358N4.6, SPATA31D1, GABRA6, GPR26, ROCK1P1, ACTR3BP2, SPATA31B1P, DNM1P34, TEX28, DNAH9,
RP11-104H15.12, DRD5P2, SPATA31D5P, MGAT4C, USP17L11, GRIN2B, PSG11, RP11-107P7.6, TBC1D29P, FAM47DP, RP11-402K9.1, OR8K2P, OR4F17, GRM4, AGBL1, ANKRD30B, PSG6, ZFRP1, LINC02898, CNGA2, TRIM51EP, LDHAL6CP, AC008072.1, RP11-98P2.1, RP11-313I2.5,
RAB6C-AS1, RGSL1, REDIC1, USP17L9P, FOXD4L5, DNAH8, RPL3L, OR51F2, GLIPR1L2, GRAMD4P3, ADGRG4, ZNF101P1, CDC27P1, OR4A41P, HTN1, PRNT, CES5A, OR5AP2, ZAN, KCNV1, LPAL2, TPD52L3, PRAMEF19, GOLGA6L22, TARS2P1,
POTEC, MUC12, RP11-189G24.2, U82695.5, GADL1, OTOG, STK33, C4BPB, RP11-56P9.10, SAGE4P, HTN3, SPINK9, ZIC1, GOLGA6A, PCDHA4, AE000660.4, TRPM1, SLC4A8, HTRA4, KIF2B, ELOC, OR5B15P, FAR2P1, AC009299.4, CDC27P3,
SPATA31D2P, PRAMEF29P, RP11-204E4.4, OR5T1, RP5-1000K24.2, EPPIN, RP11-597A11.4, ZNF72BP, FGF13, CMSS1, TRIM51HP, KIAA2012, NLRP5, ASB3, RP11-560L11.1, GDPD4, C4orf50, DNAH10, RP11-182E14.1, MCFD2, TRIM67, AC152010.1, C12orf60, OR5D17P, CAPS2,
PPP1R26P2, DPY19L2P2, NEGR1, ACBD7, RP11-10O17.1, RP11-308D16.2, GOLGA6D, AC105342.1, CCDC122, AC009541.1, ARHGAP22, MED9, ZNF670-ZNF695, KIF6, MYT1L, GUCY2F, NAV3, RP11-208P4.1, METTL15P3, CYB5R5, SRD5A1, MRPS5, RP11-153M7.3, TLR12P, UNC80,
HNRNPA1P40, NXF4, CSMD3, TMCC1P1, RP11-738O11.9, OR51T1, TOGARAM2, AC008132.13, AL023806.1, GARIN3, KCNE4, PACRGL, EIF4BP4, RP1-274L7.4, REXO1L2P, USP17L2, RBP3, RP11-794P6.2, KLRD1, RP11-497J7.4, CNGA3, SPATA31E2P, CT476828.21, CT476828.5, TRIM64DP,
FAM47C, OR8H1, CFAP69, MTRFR, OR7E94P, TMEM212, AC026369.1, GPR137C, FAM135B, RDH16, ITPRID1, RP11-460G11.2, C4orf36, TCTN1, MOSPD2, GALR1, GNRHR2, OR5AK3P, OR8K5, SPZ1, HTR4, OR4C14P, COL28A1, MCF2L2, TET1P1,
CSMD2, OR11H12, OR5D2P, ZNF200, ATP10B, CHRNB4, EYS, SLC9A3P3, ZP2, OR2AH1P, RP11-574M7.1, CBLL2, ADAM30, RP11-14I2.2, NUTM2F, SUCLG2P4, PGM5P2, RP11-74M13.4, OR4C2P, STK3, EFCAB6, OLA1P3, TCAF2, ZNF471, OR2AP1,
LPIN1, USP17L22, PARP15, SAGE3P, ALOX15P2, RP11-455G16.1, HERC2P8, GOLGA8F, AC015922.5, ZSCAN30, OPN5, MYBPC3, ALG11, SULT1B1, DNTTIP2, RP11-25C15.1, TTC7B, HERC2P5, FCRL4, TUBB8P10, LRTM3, KYNUP1, SHC4, PSG3, DNAH3,
CCT6B, ZC3H11D, RP11-126O22.2, HCN1, RP11-25D10.2, RP11-111A24.2, CYB5R4, RGS8, GRAMD4P7, OR1S2, RP11-554D14.1, ASB4, FGF5, AP002962.1, MUC17, TBC1D3P5, RP11-153I24.5, SLC22A25, GABRG3, TMEM196, TEX9, GSG1, CCDC144NL, AC009091.1, ASTN2,
CCDC144A, TNR, NWD1, CFAP92, MYLK3, TTC41P, NOS2P3, RP11-536C10.3, CT476828.20, FAM90A24, PPP5D1P, MIPOL1, CCDC125, CYSLTR1, GOLGA8R, XKR9, BBS5, CFAP54, ADCY2, CCER1, INO80C, GTF2IP13, OR11A1, CCDC169, RP11-126O22.8
